Organism: Homo sapiens
Source: GTRD 20.06 (part 11 of 13)
Method: at least one ChIP-seq meta-cluster of the factor in the promoter, -1000 to +100 bp from the transcription start site

Bound genes, continued:
PCLO PCM1 PCMT1 PCMTD1 PCMTD2 PCNA PCNAP4 PCNP PCNPP2 PCNT PCNX1 PCNX2 PCNX3 PCNX4 PCNX4-DT PCOLCE PCOLCE-AS1 PCOLCE2 PCOTH PCP2 PCP4 PCSK1 PCSK1N PCSK2 PCSK4
PCSK5 PCSK6 PCSK6-AS1 PCSK7 PCSK9 PCTP PCYOX1 PCYOX1L PCYT1A PCYT1B PCYT2 PDAP1 PDC-AS1 PDCD1 PDCD10 PDCD11 PDCD1LG2 PDCD2 PDCD2L PDCD2P1 PDCD4 PDCD5 PDCD6 PDCD6IP PDCD6IPP1
PDCD6IPP2 PDCD7 PDCL PDCL2 PDCL2P2 PDCL3 PDE11A PDE11A-AS1 PDE1A PDE1B PDE1C PDE2A PDE2A-AS1 PDE3A PDE3B PDE4A PDE4B PDE4C PDE4D PDE4D-AS1 PDE4DIP PDE4DIPP6 PDE5A PDE6A PDE6B
PDE6D PDE6G PDE7A PDE7B PDE7B-AS1 PDE8A PDE8B PDE9A PDGFA PDGFA-DT PDGFB PDGFC PDGFD PDGFRA PDGFRB PDGFRL PDHA1 PDHA1P1 PDHA2 PDHB PDHX PDIA2 PDIA3 PDIA4 PDIA5
PDIA6 PDIK1L PDK1 PDK1P1 PDK2 PDK3 PDK4 PDLIM1 PDLIM1P2 PDLIM2 PDLIM3 PDLIM4 PDLIM5 PDLIM7 PDP1 PDP2 PDPK1 PDPN PDPR PDPR2P PDRG1 PDS5A PDS5B PDSS1 PDSS2
PDX1 PDXDC1 PDXDC2P PDXDC2P-NPIPB14P PDXK PDXP PDXP-DT PDYN PDYN-AS1 PDZD11 PDZD2 PDZD4 PDZD7 PDZD8 PDZD9 PDZK1 PDZK1IP1 PDZPH1P PDZRN3 PDZRN3-AS1 PDZRN4 PEA15 PEA15-AS1 PEAK1 PEAK3
PEAR1 PEBP1 PEBP4 PEBP4-AS1 PECAM1 PECR PEDS1 PEDS1-UBE2V1 PEF1 PEG10 PEG13 PEG3 PELATON PELI1 PELI2 PELI3 PELO PELO-AS1 PELP1 PELP1-DT PEMT PENK PENK-AS1 PEPD PER1
PER2 PER3 PERM1 PERP PES1 PES1P1 PET100 PET117 PEX1 PEX10 PEX11A PEX11B PEX11G PEX12 PEX13 PEX14 PEX16 PEX19 PEX2 PEX26 PEX3 PEX39 PEX5 PEX5L PEX6
PEX7 PF4 PFAS PFDN1 PFDN1P2 PFDN2 PFDN4 PFDN4P1 PFDN5 PFDN6 PFKFB2 PFKFB3 PFKFB3-AS1 PFKFB4 PFKL PFKM PFKP PFKP-DT PFN1 PFN2 PFN3 PFN4 PFPLP PGAM1 PGAM1P1
PGAM1P11 PGAM1P5 PGAM2 PGAM3P PGAM5 PGAP1 PGAP2 PGAP3 PGAP4 PGAP6 PGBD1 PGBD2 PGBD4 PGBD5 PGC PGCKA1 PGD PGDP1 PGF PGGHG PGGT1B PGK1 PGLS PGLS-DT PGLYRP1
PGLYRP2 PGLYRP4 PGM1 PGM2 PGM2L1 PGM3 PGM5 PGM5P2 PGM5P3-AS1 PGP PGPEP1 PGPEP1L PGR PGRMC1 PGRMC2 PGS1 PHACTR1 PHACTR2 PHACTR2-AS1 PHACTR2P1 PHACTR3 PHACTR3-AS1 PHACTR4 PHAF1 PHAX
PHB1 PHB2 PHC1 PHC2 PHC3 PHETA1 PHETA2 PHEX PHF1 PHF10 PHF11 PHF12 PHF13 PHF14 PHF19 PHF2 PHF20 PHF20L1 PHF21A PHF21B PHF23 PHF24 PHF3 PHF5A PHF5AP4
PHF6 PHF7 PHF8 PHGDH PHGR1 PHIP PHKA1 PHKA2 PHKB PHKG1 PHKG1P3 PHKG2 PHLDA1 PHLDA1-AS1 PHLDA2 PHLDA3 PHLDB1 PHLDB2 PHLDB3 PHLPP1 PHLPP2 PHOSPHO1 PHOSPHO2 PHOX2A PHPT1
PHRF1 PHTF1 PHTF2 PHYH PHYHD1 PHYHIP PHYHIPL PHYKPL PI16 PI3 PI4K2A PI4K2B PI4KA PI4KAP1 PI4KB PIANP PIAS1 PIAS2 PIAS3 PIAS4 PIBF1 PICALM PICART1 PICK1 PICSAR
PID1 PIDD1 PIERCE1 PIERCE2 PIEZO1 PIEZO1-AS1 PIEZO2 PIF1 PIGA PIGB PIGBOS1 PIGC PIGF PIGG PIGH PIGK PIGL PIGM PIGN PIGO PIGO-AS1 PIGP PIGQ PIGR PIGS
PIGT PIGU PIGUP1 PIGV PIGW PIGX PIGZ PIH1D1 PIH1D2 PIK3AP1 PIK3C2A PIK3C2B PIK3C2G PIK3C3 PIK3CA PIK3CA-DT PIK3CB PIK3CD PIK3CD-AS1 PIK3CD-AS2 PIK3CDP1 PIK3CG PIK3IP1 PIK3R1 PIK3R2
PIK3R3 PIK3R4 PIK3R5 PIK3R5-DT PIK3R6 PIKFYVE PILRA PILRB PIM1 PIM2 PIM3 PIMREG PIN1 PIN1-DT PIN4 PINCR PINK1 PINLYP PINX1 PIP PIP4K2A PIP4K2B PIP4K2C PIP4P1 PIP4P2
PIP5K1A PIP5K1B PIP5K1C PIP5KL1 PIPOX PIR PIRAT1 PIRT PISD PITHD1 PITPNA PITPNA-AS1 PITPNB PITPNC1 PITPNM1 PITPNM2 PITPNM2-AS1 PITPNM3 PITRM1 PITX1 PITX1-AS1 PITX2 PITX3 PIWIL1 PIWIL2
PIWIL3 PIWIL4 PIWIL4-AS1 PJA1 PJA2 PJVK PKD1 PKD1-AS1 PKD1L2 PKD1P3 PKD1P6 PKD2 PKD2L1 PKD2L2 PKDCC PKHD1-AS1 PKHD1L1 PKIA PKIA-AS1 PKIB PKIG PKLR PKM PKMP3 PKMYT1
PKN1 PKN2 PKN2-AS1 PKN3 PKNOX1 PKNOX2 PKNOX2-AS1 PKNOX2-DT PKP1 PKP2 PKP3 PKP4 PKP4-AS1 PLA1A PLA2G10P1 PLA2G12A PLA2G12B PLA2G15 PLA2G1B PLA2G2A PLA2G2C PLA2G2D PLA2G2E PLA2G2F PLA2G3
PLA2G4A PLA2G4B PLA2G4C PLA2G4D PLA2G4E-AS1 PLA2G4F PLA2G5 PLA2G6 PLA2G7 PLA2R1 PLAA PLAAT1 PLAAT2 PLAAT3 PLAAT4 PLAAT5 PLAC1 PLAC8 PLAC9 PLAC9P1 PLAG1 PLAGL1 PLAGL2 PLAT PLAU
PLAUR PLB1 PLBD1 PLBD1-AS1 PLBD2 PLCB1-IT1 PLCB2 PLCB3 PLCB4 PLCD1 PLCD3 PLCD4 PLCE1 PLCE1-AS2 PLCG1 PLCG1-AS1 PLCH1 PLCH1-AS1 PLCH2 PLCL1 PLCL2 PLCXD1 PLCXD2 PLCXD3 PLCZ1
PLD1 PLD2 PLD3 PLD4 PLD5 PLD6 PLEC PLEK PLEK2 PLEKHA1 PLEKHA2 PLEKHA3 PLEKHA4 PLEKHA5 PLEKHA6 PLEKHA7 PLEKHA8 PLEKHA8P1 PLEKHB1 PLEKHB2 PLEKHB2P1 PLEKHD1 PLEKHF1 PLEKHF2 PLEKHG1
PLEKHG2 PLEKHG3 PLEKHG4 PLEKHG4B PLEKHG5 PLEKHG6 PLEKHH1 PLEKHH2 PLEKHH3 PLEKHJ1 PLEKHM1 PLEKHM1P1 PLEKHM2 PLEKHM3 PLEKHN1 PLEKHO1 PLEKHO2 PLET1 PLG PLGRKT PLIN1 PLIN2 PLIN3 PLIN4 PLIN5
PLK1 PLK2 PLK3 PLK4 PLK5 PLLP PLOD1 PLOD2 PLOD3 PLP1 PLP2 PLPBP PLPP1 PLPP2 PLPP3 PLPP4 PLPP5 PLPP6 PLPP7 PLPPR1 PLPPR2 PLPPR3 PLPPR4 PLPPR5 PLPPR5-AS1
PLRG1 PLS1 PLS3 PLS3-AS1 PLSCR1 PLSCR2 PLSCR3 PLSCR4 PLSCR4P1 PLSCR5 PLTP PLVAP PLXDC1 PLXDC2 PLXNA1 PLXNA2 PLXNA3 PLXNA4 PLXNA4-AS2 PLXNB1 PLXNB2 PLXNB3 PLXNC1 PLXNC1-AS1 PLXND1
PM20D1 PM20D2 PMAIP1 PMEL PMEPA1 PMF1 PMF1-BGLAP PMFBP1 PML PMM1 PMP2 PMP22 PMPCA PMPCB PMS1 PMS2 PMS2CL PMS2P1 PMS2P3 PMS2P4 PMS2P7 PMVK PNCK PNISR PNKD
PNKP PNLDC1 PNLIPRP1 PNLIPRP2 PNMA1 PNMA2 PNMA3 PNMA5 PNMA6F PNMA8A PNMA8B PNMA8C PNMT PNN PNN-AS1 PNO1 PNOC PNP PNPLA1 PNPLA2 PNPLA3 PNPLA4 PNPLA5 PNPLA6 PNPLA7
PNPLA8 PNPO PNPT1 PNRC1 PNRC1-DT PNRC2 POC1A POC1B-GALNT4 POC5 PODN PODNL1 PODXL PODXL2 POF1B POFUT1 POFUT2 POFUT3 POFUT4 POGK POGLUT1 POGLUT2 POGLUT3 POGZ POLA1 POLA2
POLB POLD1 POLD2 POLD3 POLD4 POLDIP2 POLDIP3 POLE POLE2 POLE3 POLE4 POLG POLG-DT POLG2 POLH POLI POLK POLL POLM POLN POLQ POLR1A POLR1B POLR1C POLR1E
POLR1F POLR1G POLR1H POLR1HASP POLR2B POLR2C POLR2D POLR2DP2 POLR2E POLR2F POLR2F-AS1 POLR2G POLR2H POLR2I POLR2J POLR2J2 POLR2J2-UPK3BL1 POLR2J3-UPK3BL2 POLR2J4 POLR2K POLR2L POLR2LP1 POLR2M POLR3A POLR3B
POLR3C POLR3D POLR3E POLR3F POLR3G POLR3GL POLR3H POLR3K POLRMT POLRMTP1 POLRMTP2 POM121 POM121C POM121L12 POM121L13P POM121L2 POMC POMGNT1 POMGNT2 POMK POMP POMT1 POMT2 POMZP3 PON1
PON2 PON3 POP1 POP4 POP5 POP7 POPDC1 POPDC1-AS1 POPDC2 POPDC3 POR PORCN PORCN-DT POSTN POT1 POTEA POTEF POTEH POU2AF1 POU2AF2 POU2AF3 POU2F1 POU2F2 POU2F3 POU2F3-AS1
POU3F1 POU3F2 POU3F3 POU4F1 POU4F2 POU4F3 POU5F1 POU5F1B POU5F1P6 POU6F1 POU6F2 PP12613 PPA1 PPA2 PPAN PPAN-P2RY11 PPARA PPARD PPARG PPARGC1A PPARGC1B PPAT PPATP1 PPCDC PPCS
PPDPF PPDPFL PPEF1 PPEF2 PPFIA1 PPFIA1P1 PPFIA2 PPFIA2-AS1 PPFIA2-AS2 PPFIA3 PPFIA4 PPFIBP1 PPFIBP2 PPHLN1 PPIA PPIAP36 PPIAP46 PPIAP50 PPIAP56 PPIAP57 PPIAP64 PPIAP68 PPIAP86 PPIB PPIC
PPID PPIE PPIEL PPIF PPIG PPIGP1 PPIH PPIL1 PPIL2 PPIL3 PPIL4 PPIL6 PPIP5K2 PPL PPM1A PPM1AP1 PPM1B PPM1D PPM1E PPM1F PPM1G PPM1H PPM1J PPM1K PPM1K-DT
PPM1L PPM1M PPM1N PPME1 PPOX PPP1CA PPP1CB PPP1CC PPP1R10 PPP1R11 PPP1R12A PPP1R12A-AS1 PPP1R12B PPP1R12C PPP1R13B PPP1R13B-DT PPP1R13L PPP1R14A PPP1R14B PPP1R14B-AS1 PPP1R14C PPP1R15A PPP1R15B PPP1R16A PPP1R16B
PPP1R17 PPP1R18 PPP1R1A PPP1R1AP1 PPP1R1B PPP1R1C PPP1R2 PPP1R21 PPP1R26 PPP1R26-AS1 PPP1R26P1 PPP1R27 PPP1R2B PPP1R2C PPP1R35 PPP1R35-AS1 PPP1R36 PPP1R37 PPP1R3A PPP1R3B PPP1R3B-AS1 PPP1R3C PPP1R3D PPP1R3E PPP1R3F
PPP1R3G PPP1R42 PPP1R7 PPP1R8 PPP1R9A PPP1R9A-AS1 PPP1R9B PPP2CA PPP2CB PPP2R1A PPP2R1B PPP2R2A PPP2R2B PPP2R2C PPP2R2D PPP2R3A PPP2R3B PPP2R3C PPP2R5A PPP2R5B PPP2R5C PPP2R5CP PPP2R5D PPP2R5E PPP3CA
PPP3CA-DT PPP3CB PPP3CB-AS1 PPP3CC PPP3R1 PPP3R2 PPP4C PPP4R1 PPP4R2 PPP4R3A PPP4R3B PPP4R3B-DT PPP4R4 PPP5C PPP5D1P PPP6C PPP6R1 PPP6R2 PPP6R3 PPRC1 PPT1 PPT2 PPT2-EGFL8 PPTC7 PPWD1
PPY PQBP1 PRAC1 PRAC2 PRADC1 PRAF2 PRAG1 PRAM1 PRAME PRAME-AS PRAMEF12 PRAMEF31P PRAMENP PRANCR PRAP1 PRB4 PRC1 PRC1-AS1 PRCC PRCD PRCP PRCPP1 PRDM1 PRDM10 PRDM10-DT
PRDM11 PRDM12 PRDM13 PRDM14 PRDM15 PRDM16 PRDM16-DT PRDM2 PRDM4 PRDM5 PRDM6 PRDM6-AS1 PRDM7 PRDM8 PRDM8-AS1 PRDM9 PRDX1 PRDX2 PRDX3 PRDX4 PRDX5 PRDX6 PRDX6-AS1 PREB PRECSIT
PRELID1 PRELID1P1 PRELID1P7 PRELID2 PRELID3A PRELID3B PRELID3BP2 PRELID3BP4 PRELID3BP5 PRELP PREP PREP-AS1 PREPL PREX1 PREX2 PRF1 PRG2 PRG4 PRH1 PRH1-PRR4 PRICKLE1 PRICKLE2 PRICKLE2-AS1 PRICKLE2-AS3 PRICKLE2-DT
PRICKLE3 PRICKLE4 PRIM1 PRIM2 PRIMA1 PRIMPOL PRKAA1 PRKAA2 PRKAB1 PRKAB1-AS1 PRKAB2 PRKACA PRKACB PRKAG1 PRKAG2 PRKAG2-AS2 PRKAG3 PRKAR1A PRKAR1AP1 PRKAR1B PRKAR1B-AS1 PRKAR1B-AS2 PRKAR2A PRKAR2A-AS1 PRKAR2B
PRKCA PRKCB PRKCD PRKCE PRKCG PRKCH PRKCH-AS1 PRKCH-AS2 PRKCI PRKCQ PRKCQ-AS1 PRKCSH PRKCZ PRKCZ-AS1 PRKCZ-DT PRKD1 PRKD2 PRKD3 PRKD3-DT PRKDC PRKG1 PRKG1-AS1 PRKG2 PRKG2-AS1 PRKN
PRKRA PRKRIP1 PRKX PRKY PRLH PRLHR PRLR PRM1 PRM2 PRM3 PRMT1 PRMT2 PRMT2IP PRMT3 PRMT5 PRMT5-DT PRMT6 PRMT7 PRMT8 PRMT9 PRND PRNP PRNT PRO1804 PROB1
PROC PROCA1 PROCR PRODH2 PRODHLP PROK1 PROK2 PROKR1 PROKR2 PROM1 PROM2 PRORP PRORSD1P PROS1 PROSER1 PROSER2 PROSER2-AS1 PROSER3 PROX1 PROX1-AS1 PROZ PRP4K PRPF18 PRPF19 PRPF3
PRPF31 PRPF38A PRPF38B PRPF39 PRPF39-DT PRPF4 PRPF40A PRPF40B PRPF6 PRPF8 PRPH PRPH2 PRPS1 PRPS1L1 PRPS2 PRPSAP1 PRPSAP2 PRR11 PRR11P1 PRR12 PRR13 PRR14 PRR14L PRR15 PRR15L
PRR16 PRR18 PRR19 PRR22 PRR23A PRR23B PRR27 PRR29 PRR29-AS1 PRR3 PRR30 PRR35 PRR36 PRR4 PRR5 PRR5-ARHGAP8 PRR5L PRR7 PRRC1 PRRC2A PRRC2B PRRC2C PRRG2 PRRG3 PRRG4
PRRT1 PRRT1B PRRT2 PRRT3 PRRT3-AS1 PRRT4 PRRX1 PRRX2 PRRX2-AS1 PRSS1 PRSS12 PRSS16 PRSS2 PRSS21 PRSS22 PRSS23 PRSS27 PRSS29P PRSS3 PRSS30P PRSS33 PRSS35 PRSS36 PRSS37 PRSS38
PRSS41 PRSS46P PRSS47P PRSS48 PRSS51 PRSS53 PRSS55 PRSS56 PRSS57 PRSS8 PRTFDC1 PRTG PRTN3 PRUNE1 PRUNE2 PRX PRXL2A PRXL2B PRXL2C PSAP PSAT1 PSAT1P3 PSCA PSD PSD2
PSD2-AS1 PSD3 PSD3-AS1 PSD4 PSEN1 PSEN2 PSENEN PSG10P PSG11 PSG2 PSG4 PSG6 PSG7 PSG8 PSG9 PSIP1 PSKH1 PSKH2 PSMA1 PSMA2 PSMA3 PSMA3-AS1 PSMA4 PSMA5 PSMA6
PSMA6P3 PSMA7 PSMA8 PSMB1 PSMB10 PSMB2 PSMB3 PSMB3P1 PSMB3P2 PSMB4 PSMB5 PSMB6 PSMB7 PSMB8 PSMB8-AS1 PSMB9 PSMC1 PSMC1P2 PSMC2 PSMC2P1 PSMC3 PSMC3IP PSMC4 PSMC5 PSMC6
PSMD1 PSMD10 PSMD11 PSMD12 PSMD12P1 PSMD13 PSMD14 PSMD14-DT PSMD2 PSMD3 PSMD4 PSMD5 PSMD6 PSMD7 PSMD7-DT PSMD8 PSMD8P1 PSMD9 PSME1 PSME2 PSME2P3 PSME2P4 PSME3 PSME3IP1 PSME4
PSMF1 PSMG1 PSMG2 PSMG3 PSMG3-AS1 PSMG3P2 PSMG4 PSORS1C1 PSORS1C2 PSPC1 PSPH PSPN PSRC1 PSTK PSTPIP1 PSTPIP2 PTAFR PTAR1 PTBP1 PTBP2 PTBP3 PTCD1 PTCD2 PTCD2P1 PTCD3
PTCH1 PTCH2 PTCHD1 PTCHD4 PTCRA PTCSC2 PTDSS1 PTDSS2 PTEN PTENP1 PTENP1-AS PTER PTF1A PTGDR PTGDR2 PTGDS PTGER1 PTGER2 PTGER3 PTGER4 PTGES PTGES2 PTGES2-DT PTGES3 PTGES3L
PTGES3L-AARSD1 PTGES3P4 PTGES3P5 PTGFR PTGFRN PTGIR PTGIS PTGR1 PTGR2 PTGR3 PTGS1 PTGS2 PTH1R PTH2 PTH2R PTHLH PTK2 PTK2B PTK6 PTK7 PTMA PTMS PTN PTOV1 PTOV1-AS1
PTOV1P1 PTP4A1 PTP4A2 PTP4A3 PTPA PTPDC1 PTPMT1 PTPN1 PTPN11 PTPN12 PTPN13 PTPN14 PTPN18 PTPN2 PTPN21 PTPN22 PTPN23 PTPN23-DT PTPN3 PTPN4 PTPN5 PTPN6 PTPN7 PTPN9 PTPRA
PTPRB PTPRC PTPRCAP PTPRD PTPRD-AS1 PTPRD-DT PTPRE PTPRF PTPRG PTPRG-AS1 PTPRH PTPRJ PTPRK PTPRM PTPRN PTPRN2 PTPRO PTPRQ PTPRR PTPRS PTPRT PTPRT-DT PTPRU PTPRVP PTPRZ1
PTRH1 PTRH2 PTRHD1 PTS PTTG1 PTTG1IP PTTG1IP2 PTX3 PUDP PUF60 PUM1 PUM2 PUM3 PURA PURB PURG PURPL PUS1 PUS10 PUS3 PUS7 PUS7L PUSL1 PVALB PVALEF
PVR PVRIG PVT1 PWAR6 PWP1 PWP2 PWWP2A PWWP2B PWWP3A PWWP3B PXDC1 PXDN PXDNL PXK PXMP2 PXMP4 PXN PXN-AS1 PXT1 PXYLP1 PYCARD PYCARD-AS1 PYCR1 PYCR2 PYCR3
PYDC1 PYGB PYGL PYGM PYGO1 PYGO2 PYHIN1 PYM1 PYROXD1 PYROXD2 PYURF PYY PYY2 PZP QARS1 QDPR QKI QNG1 QPCT QPCTL QPRT QRFP QRFPR QRICH1 QRICH2
QRSL1 QRSL1P2 QSER1 QSOX1 QSOX2 QTGAL QTMAN QTMAN-AS1 QTRT1 QTRT2 R3HCC1 R3HCC1L R3HDM1 R3HDM2 R3HDM2-DT R3HDM2P1 R3HDM4 R3HDML-AS1 RAB10 RAB11A RAB11B RAB11B-AS1 RAB11FIP1 RAB11FIP2 RAB11FIP3
RAB11FIP4 RAB11FIP5 RAB12 RAB13 RAB14 RAB15 RAB17 RAB17-DT RAB18 RAB19 RAB1A RAB1B RAB20 RAB21 RAB22A RAB23 RAB24 RAB25 RAB26 RAB27A RAB27B RAB28 RAB29 RAB2A RAB2B
RAB30 RAB30-DT RAB31 RAB32 RAB33A RAB33B RAB33B-AS1 RAB34 RAB35 RAB35-AS1 RAB36 RAB37 RAB38 RAB39A RAB39B RAB3A RAB3B RAB3C RAB3D RAB3GAP1 RAB3GAP2 RAB3IL1 RAB3IP RAB3IP-DT RAB40B
RAB40C RAB42 RAB43 RAB44 RAB4A RAB4A-AS1 RAB4B RAB5A RAB5B RAB5C RAB5IF RAB6A RAB6B RAB6C-AS1 RAB6D RAB7A RAB7B RAB8A RAB8B RAB9A RAB9B RAB9BP1 RABAC1 RABEP1 RABEP2
RABEPK RABEPKP1 RABGAP1 RABGAP1L RABGAP1L-AS1 RABGAP1L-DT RABGEF1 RABGEF1P2 RABGGTA RABGGTB RABIF RABL2A RABL2B RABL3 RABL6 RAC1 RAC1P7 RAC1P8 RAC1P9 RAC2 RAC3 RACGAP1 RACK1 RACK1P2 RAD1
RAD17 RAD18 RAD21 RAD21-AS1 RAD21L1 RAD23A RAD23B RAD50 RAD51 RAD51-AS1 RAD51AP1 RAD51AP2 RAD51B RAD51C RAD51D RAD52 RAD54B RAD54L RAD54L2 RAD9A RAD9B RADIL RADX RAE1 RAET1E
RAET1E-AS1 RAET1G RAET1K RAET1L RAF1 RAG1 RAG2 RAI1 RAI1-AS1 RAI14 RAI2 RALA RALB RALBP1 RALBP1P1 RALGAPA1 RALGAPA1P1 RALGAPA2 RALGAPB RALGDS RALGPS1 RALGPS2 RALY RALYL RAMAC
RAMACL RAMP1 RAMP2 RAMP2-AS1 RAMP3 RAN RANBP1 RANBP10 RANBP17 RANBP2 RANBP3 RANBP3-DT RANBP6 RANBP9 RANGAP1 RANGRF RANP9 RAP1A RAP1B RAP1GAP RAP1GAP2 RAP1GAP2-AS1 RAP1GDS1 RAP2A RAP2B
RAP2C RAP2C-AS1 RAPGEF1 RAPGEF2 RAPGEF3 RAPGEF4 RAPGEF4-AS1 RAPGEF5 RAPGEF6 RAPGEFL1 RAPH1 RAPSN RARA RARA-AS1 RARB RARG RARRES1 RARRES2 RARRES2P10 RARRES2P5 RARRES2P6 RARRES2P9 RARS1 RARS2 RASA1
RASA2 RASA3 RASA4 RASA4B RASAL1 RASAL2 RASAL2-AS1 RASAL3 RASD1 RASD2 RASEF RASGEF1A RASGEF1B RASGEF1C RASGRF1 RASGRF1-AS1 RASGRF2 RASGRP1 RASGRP2 RASGRP3 RASGRP4 RASIP1 RASL10A RASL10B RASL11A
RASL11B RASL12 RASSF1 RASSF1-AS1 RASSF10 RASSF2 RASSF3 RASSF3-AS1 RASSF4 RASSF5 RASSF6 RASSF7 RASSF8 RASSF8-AS1 RASSF9 RAVER1 RAVER2 RAX RAX2 RB1 RB1-DT RB1CC1 RBAK RBAK-RBAKDN RBAKDN
RBBP4 RBBP4P4 RBBP5 RBBP6 RBBP7 RBBP8 RBBP8-AS1 RBBP8NL RBBP8P1 RBBP9 RBCK1 RBFA RBFADN RBFOX1 RBFOX2 RBFOX3 RBIS RBISP5 RBKS RBL1 RBL2 RBM10 RBM11 RBM11P1 RBM12
RBM12B RBM12B-DT RBM14 RBM14-RBM4 RBM15 RBM15-AS1 RBM15B RBM17 RBM18 RBM19 RBM20 RBM22 RBM23 RBM24 RBM25 RBM26 RBM26-AS1 RBM27 RBM27-POU4F3 RBM28 RBM3 RBM33 RBM33-DT RBM34 RBM38
RBM39 RBM4 RBM41 RBM42 RBM43 RBM44 RBM45 RBM46 RBM47 RBM47-AS1 RBM48 RBM4B RBM5 RBM6 RBM7 RBM8A RBMS1 RBMS2 RBMS3 RBMS3-AS2 RBMS3-AS3 RBMX RBMX2 RBMXL1 RBMXL2
RBMY2MP RBP1 RBP4 RBP5 RBP7 RBPJ RBPJL RBPMS RBPMS-AS1 RBPMS2 RBSN RBX1 RC3H1 RC3H1-DT RC3H2 RCAN1 RCAN2 RCAN2-DT RCAN3 RCBTB1 RCBTB2 RCC1 RCC1L RCC2 RCC2-AS1
RCC2P4 RCCD1 RCE1 RCHY1 RCL1 RCN1 RCN2 RCN3 RCOR1 RCOR2 RCOR3 RCSD1 RCVRN RD3 RD3L RDH10 RDH10-AS1 RDH11 RDH12 RDH13 RDH5 RDH8 RDM1 RDM1P5 RDUR
RDX RDXP1 REC114 REC8 RECK RECQL RECQL4 RECQL5 REDIC1 REELD1 REEP1 REEP2 REEP3 REEP4 REEP5 REEP6 REG1A REG1B REG4 REL REL-DT RELA RELB RELCH RELL1
RELL2 RELN RELT REM1 REM2 REN RENBP REP15 REPIN1 REPIN1-AS1 REPS1 REPS2 RER1 RERE RERG RERG-AS1 RERGL RESF1 RESP18 REST RET RETNLB RETREG1 RETREG1-AS1 RETREG2
RETREG3 RETSAT REV1 REV3L REX1BD REXO1 REXO2 REXO4 REXO5 RF02164 RFC1 RFC2 RFC3 RFC3P1 RFC4 RFC5 RFESD RFFL RFK RFKP2 RFKP3 RFKP6 RFNG RFPL1 RFPL2
RFPL3 RFPL4AP1 RFPL4B RFT1 RFTN1 RFWD3 RFX1 RFX2 RFX2-AS1 RFX3 RFX4 RFX5 RFX5-AS1 RFX6 RFX7 RFX8 RFXANK RFXAP RGCC RGL1 RGL2 RGL3 RGL4 RGMA RGMB
RGMB-AS1 RGN RGP1 RGPD8 RGR RGS1 RGS10 RGS11 RGS12 RGS14 RGS16 RGS17 RGS19 RGS2 RGS20 RGS22 RGS3 RGS4 RGS5 RGS6 RGS7 RGS7BP RGS8 RGS9 RGS9BP
RGSL1 RHAG RHBDD1 RHBDD2 RHBDD3 RHBDF1 RHBDF2 RHBDL1 RHBDL2 RHBDL3 RHBG RHCE RHCG RHEB RHEBL1 RHEX RHNO1 RHO RHOA RHOB RHOBTB1 RHOBTB2 RHOBTB2-AS1 RHOBTB3 RHOC
RHOD RHOF RHOG RHOH RHOJ RHOQ RHOQ-AS1 RHOT1 RHOT2 RHOU RHOV RHOXF1-AS1 RHOXF1P1 RHOXF1P2 RHPN1 RHPN1-AS1 RHPN2 RIBC1 RIBC2 RIC1 RIC3 RIC3-DT RIC8A RIC8B RICTOR
RIDA RIDAP1 RIF1 RIGI RIIAD1 RILP RILPL1 RILPL2 RIMBP2 RIMKLA RIMKLB RIMOC1 RIMS1 RIMS2 RIMS3 RIMS4 RIN1 RIN2 RIN3 RING1 RINL RINT1 RIOK1 RIOK2 RIOK3
RIOX1 RIOX2 RIPK1 RIPK2 RIPK3 RIPK4 RIPOR1 RIPOR2 RIPOR3 RIPOR3-AS1 RIPPLY1 RIPPLY2 RIPPLY3 RIT1 RIT2 RITA1 RLBP1 RLF RLIG1 RLIM RLIMP3 RLN2 RMC1 RMDN1 RMDN2
RMDN3 RMI1 RMI2 RMND1 RMND5A RMND5B RMP24 RMP24P1 RMP64 RMRP RMRPP5 RMST RN7SK RN7SKP1 RN7SKP104 RN7SKP106 RN7SKP107 RN7SKP11 RN7SKP110 RN7SKP111 RN7SKP113 RN7SKP114 RN7SKP115 RN7SKP119 RN7SKP12
RN7SKP123 RN7SKP125 RN7SKP126 RN7SKP127 RN7SKP129 RN7SKP13 RN7SKP130 RN7SKP134 RN7SKP144 RN7SKP151 RN7SKP152 RN7SKP155 RN7SKP16 RN7SKP161 RN7SKP164 RN7SKP167 RN7SKP168 RN7SKP169 RN7SKP171 RN7SKP172 RN7SKP175 RN7SKP177 RN7SKP178 RN7SKP179 RN7SKP183
RN7SKP186 RN7SKP187 RN7SKP188 RN7SKP190 RN7SKP192 RN7SKP193 RN7SKP194 RN7SKP195 RN7SKP199 RN7SKP2 RN7SKP204 RN7SKP206 RN7SKP207 RN7SKP209 RN7SKP210 RN7SKP213 RN7SKP216 RN7SKP218 RN7SKP22 RN7SKP220 RN7SKP222 RN7SKP226 RN7SKP227 RN7SKP231 RN7SKP232
RN7SKP233 RN7SKP235 RN7SKP239 RN7SKP24 RN7SKP241 RN7SKP242 RN7SKP244 RN7SKP248 RN7SKP250 RN7SKP252 RN7SKP253 RN7SKP258 RN7SKP259 RN7SKP263 RN7SKP265 RN7SKP266 RN7SKP275 RN7SKP276 RN7SKP286 RN7SKP287 RN7SKP288 RN7SKP290 RN7SKP292 RN7SKP297 RN7SKP299
RN7SKP3 RN7SKP37 RN7SKP4 RN7SKP40 RN7SKP44 RN7SKP46 RN7SKP50 RN7SKP52 RN7SKP53 RN7SKP54 RN7SKP55 RN7SKP57 RN7SKP58 RN7SKP62 RN7SKP64 RN7SKP68 RN7SKP7 RN7SKP73 RN7SKP75 RN7SKP8 RN7SKP81 RN7SKP85 RN7SKP89 RN7SKP9 RN7SKP91
RN7SKP92 RN7SKP94 RN7SKP97 RN7SKP98 RN7SKP99 RN7SL1 RN7SL105P RN7SL107P RN7SL108P RN7SL110P RN7SL111P RN7SL113P RN7SL116P RN7SL117P RN7SL120P RN7SL121P RN7SL122P RN7SL124P RN7SL12P RN7SL130P RN7SL140P RN7SL144P RN7SL145P RN7SL147P RN7SL150P
RN7SL156P RN7SL159P RN7SL15P RN7SL160P RN7SL163P RN7SL164P RN7SL166P RN7SL174P RN7SL176P RN7SL178P RN7SL181P RN7SL187P RN7SL18P RN7SL192P RN7SL197P RN7SL198P RN7SL2 RN7SL209P RN7SL211P RN7SL214P RN7SL217P RN7SL220P RN7SL225P RN7SL22P RN7SL239P
RN7SL241P RN7SL242P RN7SL244P RN7SL246P RN7SL250P RN7SL252P RN7SL253P RN7SL259P RN7SL263P RN7SL268P RN7SL272P RN7SL278P RN7SL284P RN7SL288P RN7SL290P RN7SL294P RN7SL299P RN7SL3 RN7SL301P RN7SL302P RN7SL304P RN7SL307P RN7SL30P RN7SL311P RN7SL314P
RN7SL326P RN7SL328P RN7SL32P RN7SL330P RN7SL336P RN7SL337P RN7SL33P RN7SL340P RN7SL342P RN7SL344P RN7SL346P RN7SL356P RN7SL363P RN7SL366P RN7SL369P RN7SL36P RN7SL371P RN7SL375P RN7SL381P RN7SL382P RN7SL38P RN7SL391P RN7SL393P RN7SL398P RN7SL399P
RN7SL39P RN7SL401P RN7SL403P RN7SL411P RN7SL415P RN7SL417P RN7SL418P RN7SL424P RN7SL429P RN7SL430P RN7SL434P RN7SL443P RN7SL444P RN7SL445P RN7SL446P RN7SL447P RN7SL448P RN7SL452P RN7SL454P RN7SL457P RN7SL45P RN7SL465P RN7SL468P RN7SL469P RN7SL471P
RN7SL472P RN7SL473P RN7SL477P RN7SL478P RN7SL480P RN7SL481P RN7SL494P RN7SL496P RN7SL497P RN7SL498P RN7SL499P RN7SL49P RN7SL502P RN7SL503P RN7SL505P RN7SL507P RN7SL513P RN7SL516P RN7SL518P RN7SL51P RN7SL520P RN7SL521P RN7SL525P RN7SL536P RN7SL541P
RN7SL542P RN7SL546P RN7SL551P RN7SL552P RN7SL553P RN7SL555P RN7SL556P RN7SL558P RN7SL559P RN7SL561P RN7SL563P RN7SL566P RN7SL570P RN7SL571P RN7SL575P RN7SL577P RN7SL578P RN7SL583P RN7SL585P RN7SL586P RN7SL587P RN7SL591P RN7SL592P RN7SL597P RN7SL600P
RN7SL605P RN7SL606P RN7SL608P RN7SL612P RN7SL621P RN7SL622P RN7SL623P RN7SL62P RN7SL630P RN7SL633P RN7SL634P RN7SL635P RN7SL636P RN7SL63P RN7SL646P RN7SL647P RN7SL650P RN7SL652P RN7SL653P RN7SL655P RN7SL657P RN7SL65P RN7SL660P RN7SL663P RN7SL665P
RN7SL666P RN7SL668P RN7SL672P RN7SL675P RN7SL681P RN7SL684P RN7SL685P RN7SL687P RN7SL688P RN7SL68P RN7SL691P RN7SL692P RN7SL698P RN7SL69P RN7SL700P RN7SL704P RN7SL705P RN7SL70P RN7SL712P RN7SL719P RN7SL727P RN7SL728P RN7SL72P RN7SL732P RN7SL735P
RN7SL736P RN7SL738P RN7SL73P RN7SL752P RN7SL756P RN7SL75P RN7SL760P RN7SL762P RN7SL764P RN7SL76P RN7SL774P RN7SL778P RN7SL782P RN7SL783P RN7SL784P RN7SL786P RN7SL789P RN7SL793P RN7SL794P RN7SL795P RN7SL798P RN7SL804P RN7SL809P RN7SL810P RN7SL812P
RN7SL813P RN7SL814P RN7SL820P RN7SL823P RN7SL825P RN7SL826P RN7SL828P RN7SL832P RN7SL834P RN7SL835P RN7SL838P RN7SL83P RN7SL845P RN7SL850P RN7SL860P RN7SL863P RN7SL864P RN7SL865P RN7SL869P RN7SL89P RNA5-8SP2 RNA5-8SP5 RNA5S11 RNA5S12 RNA5S13
RNA5S17 RNA5S6 RNA5S8 RNA5SP101 RNA5SP102 RNA5SP103 RNA5SP106 RNA5SP112 RNA5SP115 RNA5SP117 RNA5SP119 RNA5SP121 RNA5SP122 RNA5SP125 RNA5SP127 RNA5SP129 RNA5SP131 RNA5SP132 RNA5SP137 RNA5SP139 RNA5SP140 RNA5SP146 RNA5SP148 RNA5SP150 RNA5SP151
RNA5SP152 RNA5SP155 RNA5SP158 RNA5SP159 RNA5SP170 RNA5SP174 RNA5SP175 RNA5SP177 RNA5SP178 RNA5SP18 RNA5SP180 RNA5SP181 RNA5SP19 RNA5SP190 RNA5SP191 RNA5SP194 RNA5SP195 RNA5SP196 RNA5SP199 RNA5SP20 RNA5SP200 RNA5SP201 RNA5SP204 RNA5SP206 RNA5SP207
RNA5SP21 RNA5SP211 RNA5SP212 RNA5SP218 RNA5SP22 RNA5SP221 RNA5SP222 RNA5SP224 RNA5SP228 RNA5SP233 RNA5SP234 RNA5SP237 RNA5SP242 RNA5SP243 RNA5SP248 RNA5SP249 RNA5SP251 RNA5SP252 RNA5SP260 RNA5SP262 RNA5SP273 RNA5SP274 RNA5SP275 RNA5SP279 RNA5SP282
RNA5SP283 RNA5SP284 RNA5SP286 RNA5SP288 RNA5SP29 RNA5SP290 RNA5SP293 RNA5SP294 RNA5SP296 RNA5SP301 RNA5SP304 RNA5SP307 RNA5SP323 RNA5SP324 RNA5SP328 RNA5SP329 RNA5SP330 RNA5SP331 RNA5SP333 RNA5SP334 RNA5SP335 RNA5SP337 RNA5SP347 RNA5SP349 RNA5SP350
RNA5SP356 RNA5SP357 RNA5SP358 RNA5SP365 RNA5SP371 RNA5SP372 RNA5SP374 RNA5SP379 RNA5SP38 RNA5SP382 RNA5SP385 RNA5SP386 RNA5SP391 RNA5SP392 RNA5SP393 RNA5SP395 RNA5SP40 RNA5SP403 RNA5SP404 RNA5SP410 RNA5SP411 RNA5SP412 RNA5SP413 RNA5SP415 RNA5SP417
RNA5SP418 RNA5SP42 RNA5SP424 RNA5SP425 RNA5SP428 RNA5SP429 RNA5SP430 RNA5SP431 RNA5SP432 RNA5SP433 RNA5SP435 RNA5SP44 RNA5SP440 RNA5SP442 RNA5SP446 RNA5SP447 RNA5SP448 RNA5SP45 RNA5SP452 RNA5SP455 RNA5SP456 RNA5SP459 RNA5SP463 RNA5SP465 RNA5SP468
RNA5SP47 RNA5SP470 RNA5SP471 RNA5SP474 RNA5SP478 RNA5SP479 RNA5SP481 RNA5SP484 RNA5SP486 RNA5SP488 RNA5SP490 RNA5SP492 RNA5SP493 RNA5SP496 RNA5SP497 RNA5SP502 RNA5SP506 RNA5SP507 RNA5SP515 RNA5SP528 RNA5SP53 RNA5SP530 RNA5SP531 RNA5SP532 RNA5SP535
RNA5SP60 RNA5SP74 RNA5SP75 RNA5SP76 RNA5SP77 RNA5SP78 RNA5SP79 RNA5SP82 RNA5SP85 RNA5SP86 RNA5SP88 RNA5SP89 RNA5SP90 RNA5SP94 RNA5SP95 RNA5SP96 RNA5SP98 RNASE1 RNASE11 RNASE11-AS1 RNASE12 RNASE13 RNASE4 RNASE6 RNASE7
RNASE8 RNASEH1 RNASEH1-DT RNASEH2A RNASEH2B RNASEH2C RNASEK RNASEK-C17orf49 RNASEL RNASET2 RND1 RND2 RND3 RNF10 RNF103 RNF103-CHMP3 RNF11 RNF111 RNF112 RNF113A RNF113B RNF114 RNF115 RNF121 RNF122
RNF123 RNF125 RNF126 RNF126P1 RNF128 RNF13 RNF130 RNF135 RNF138 RNF138P2 RNF139 RNF139-DT RNF14 RNF141 RNF144A RNF144B RNF145 RNF146 RNF149 RNF14P2 RNF14P3 RNF150 RNF152 RNF157 RNF157-AS1
RNF166 RNF167 RNF168 RNF169 RNF17 RNF170 RNF175 RNF180 RNF181 RNF182 RNF183 RNF185 RNF186 RNF186-AS1 RNF187 RNF19A RNF19B RNF2 RNF20 RNF207 RNF208 RNF212 RNF212-DT RNF212B RNF213
RNF213-AS1 RNF214 RNF215 RNF216 RNF216-IT1 RNF216P1 RNF217 RNF217-AS1 RNF220 RNF222 RNF223 RNF224 RNF225 RNF227 RNF24 RNF25 RNF26 RNF31 RNF32 RNF32-DT RNF34 RNF38 RNF39 RNF4 RNF40
RNF41 RNF43 RNF44 RNF5 RNF6 RNF8 RNFT1 RNFT1-DT RNFT2 RNGTT RNGTTP1 RNH1 RNLS RNMT RNPC3 RNPC3-DT RNPEP RNPEPL1 RNPS1 RNU1-1 RNU1-103P RNU1-108P RNU1-114P RNU1-119P RNU1-124P
RNU1-125P RNU1-130P RNU1-131P RNU1-132P RNU1-134P RNU1-141P RNU1-146P RNU1-151P RNU1-154P RNU1-155P RNU1-15P RNU1-19P RNU1-2 RNU1-24P RNU1-38P RNU1-43P RNU1-46P RNU1-47P RNU1-49P RNU1-57P RNU1-58P RNU1-5P RNU1-62P RNU1-6P RNU1-78P
RNU1-8P RNU1-93P RNU1-94P RNU105B RNU11 RNU11-2P RNU11-3P RNU11-6P RNU12 RNU2-14P RNU2-17P RNU2-18P RNU2-19P RNU2-2 RNU2-22P RNU2-23P RNU2-25P RNU2-37P RNU2-43P RNU2-49P RNU2-4P RNU2-50P RNU2-51P RNU2-58P RNU2-60P
RNU2-63P RNU2-64P RNU2-8P RNU4-1 RNU4-14P RNU4-15P RNU4-2 RNU4-20P RNU4-21P RNU4-25P RNU4-27P RNU4-29P RNU4-31P RNU4-38P RNU4-39P RNU4-40P RNU4-41P RNU4-44P RNU4-47P RNU4-48P RNU4-49P RNU4-50P RNU4-59P RNU4-60P RNU4-61P
RNU4-63P RNU4-67P RNU4-70P RNU4-71P RNU4-73P RNU4-75P RNU4-82P RNU4-87P RNU4-89P RNU4-90P RNU4-9P RNU4ATAC RNU4ATAC11P RNU4ATAC15P RNU4ATAC18P RNU4ATAC2P RNU4ATAC6P RNU4ATAC8P RNU5A-1 RNU5A-2P RNU5A-7P RNU5A-8P RNU5B-1 RNU5B-4P RNU5D-1
RNU5E-1 RNU5E-10P RNU5E-4P RNU5E-6P RNU5E-7P RNU5E-9P RNU5F-1 RNU5F-2P RNU5F-4P RNU5F-7P RNU5F-8P RNU6-1 RNU6-1006P RNU6-1008P RNU6-1009P RNU6-1010P RNU6-1013P RNU6-1016P RNU6-101P RNU6-1020P RNU6-1028P RNU6-1029P RNU6-1031P RNU6-1039P RNU6-103P
RNU6-1040P RNU6-1043P RNU6-1045P RNU6-1047P RNU6-1050P RNU6-1055P RNU6-1057P RNU6-1065P RNU6-1066P RNU6-1067P RNU6-106P RNU6-1073P RNU6-107P RNU6-1082P RNU6-1083P RNU6-1084P RNU6-1091P RNU6-1093P RNU6-1094P RNU6-1096P RNU6-10P RNU6-1102P RNU6-1105P RNU6-1108P RNU6-1110P
RNU6-1111P RNU6-1113P RNU6-1114P RNU6-1122P RNU6-1128P RNU6-112P RNU6-1137P RNU6-1148P RNU6-1149P RNU6-1158P RNU6-1160P RNU6-1167P RNU6-1168P RNU6-1176P RNU6-1177P RNU6-117P RNU6-1184P RNU6-1187P RNU6-1190P RNU6-1191P RNU6-1196P RNU6-1197P RNU6-1205P RNU6-1209P RNU6-1211P
RNU6-1213P RNU6-1215P RNU6-1216P RNU6-1219P RNU6-1220P RNU6-1223P RNU6-1231P RNU6-1233P RNU6-1234P RNU6-1236P RNU6-1238P RNU6-1240P RNU6-1242P RNU6-1244P RNU6-1247P RNU6-1248P RNU6-1251P RNU6-1256P RNU6-1262P RNU6-1266P RNU6-126P RNU6-1271P RNU6-1272P RNU6-1285P RNU6-1291P
RNU6-1294P RNU6-1297P RNU6-1300P RNU6-1301P RNU6-1303P RNU6-1306P RNU6-1308P RNU6-1309P RNU6-1316P RNU6-1318P RNU6-1326P RNU6-1327P RNU6-1328P RNU6-1333P RNU6-1337P RNU6-148P RNU6-157P RNU6-161P RNU6-163P RNU6-169P RNU6-170P RNU6-172P RNU6-176P RNU6-178P RNU6-180P
RNU6-188P RNU6-194P RNU6-19P RNU6-2 RNU6-200P RNU6-201P RNU6-205P RNU6-20P RNU6-214P RNU6-218P RNU6-220P RNU6-225P RNU6-227P RNU6-22P RNU6-230P RNU6-232P RNU6-233P RNU6-237P RNU6-239P RNU6-23P RNU6-242P RNU6-246P RNU6-247P RNU6-250P RNU6-257P
RNU6-25P RNU6-262P RNU6-263P RNU6-268P RNU6-269P RNU6-271P RNU6-272P RNU6-285P RNU6-287P RNU6-288P RNU6-29P RNU6-307P RNU6-308P RNU6-313P RNU6-314P RNU6-316P RNU6-317P RNU6-323P RNU6-325P RNU6-327P RNU6-32P RNU6-338P RNU6-340P RNU6-341P RNU6-344P
RNU6-347P RNU6-351P RNU6-352P RNU6-354P RNU6-356P RNU6-360P RNU6-363P RNU6-36P RNU6-373P RNU6-374P RNU6-378P RNU6-380P RNU6-387P RNU6-394P RNU6-395P RNU6-398P RNU6-39P RNU6-403P RNU6-406P RNU6-409P RNU6-410P RNU6-411P RNU6-415P RNU6-418P RNU6-42P
RNU6-430P RNU6-433P RNU6-438P RNU6-444P RNU6-44P RNU6-450P RNU6-453P RNU6-456P RNU6-464P RNU6-469P RNU6-471P RNU6-47P RNU6-481P RNU6-482P RNU6-483P RNU6-484P RNU6-486P RNU6-487P RNU6-48P RNU6-494P RNU6-495P RNU6-4P RNU6-502P RNU6-503P RNU6-505P
RNU6-509P RNU6-513P RNU6-519P RNU6-522P RNU6-526P RNU6-531P RNU6-535P RNU6-539P RNU6-53P RNU6-541P RNU6-554P RNU6-558P RNU6-559P RNU6-560P RNU6-563P RNU6-564P RNU6-565P RNU6-567P RNU6-570P RNU6-573P RNU6-574P RNU6-578P RNU6-579P RNU6-586P RNU6-592P
RNU6-596P RNU6-597P RNU6-5P RNU6-605P RNU6-606P RNU6-611P RNU6-613P RNU6-616P RNU6-61P RNU6-620P RNU6-633P RNU6-638P RNU6-642P RNU6-643P RNU6-645P RNU6-647P RNU6-649P RNU6-653P RNU6-65P RNU6-662P RNU6-663P RNU6-667P RNU6-670P RNU6-675P RNU6-678P
RNU6-680P RNU6-681P RNU6-692P RNU6-696P RNU6-698P RNU6-7 RNU6-701P RNU6-708P RNU6-709P RNU6-713P RNU6-720P RNU6-722P RNU6-726P RNU6-728P RNU6-729P RNU6-735P RNU6-738P RNU6-741P RNU6-742P RNU6-750P RNU6-752P RNU6-756P RNU6-758P RNU6-763P RNU6-765P
RNU6-766P RNU6-769P RNU6-777P RNU6-782P RNU6-784P RNU6-789P RNU6-792P RNU6-793P RNU6-796P RNU6-797P RNU6-799P RNU6-8 RNU6-800P RNU6-813P RNU6-821P RNU6-823P RNU6-824P RNU6-826P RNU6-830P RNU6-831P RNU6-833P RNU6-839P RNU6-841P RNU6-842P RNU6-843P

Factor: MYC (MYC proto-oncogene, bHLH transcription factor)
